Organism: Sus scrofa
Source: Gene Ontology annotations
Aspect: biological process
Evidence codes: IEA electronic annotation

Genes annotated directly (1):
- DEAF1 (DEAF1 transcription factor): involved in, IEA

Further genes annotated to more specific terms (5):
BRCA2, GATA3, ROBO1, RTN4, ZNF703

GO term: regulation of mammary gland epithelial cell proliferation
Any process that modulates the frequency, rate or extent of mammary gland epithelial cell proliferation.
Identifier: GO:0033599
Parent terms: is a regulation of epithelial cell proliferation
Regulates: regulates mammary gland epithelial cell proliferation
Child terms with annotated genes: negative regulation of mammary gland epithelial cell proliferation (3); positive regulation of mammary gland epithelial cell proliferation (2)
